terminal cisterna
Mus musculus, Gene Ontology annotations

The portion of sarcoplasmic reticulum devoted to calcium ion storage and calcium ion release.

Identifier: GO:0014802
Parent terms: is a endoplasmic reticulum subcompartment; part of sarcoplasmic reticulum
Child terms with annotated genes: terminal cisterna lumen (1)
Aspect: cellular component
Evidence codes: IBA biological aspect of ancestor; IDA direct assay; IEA electronic annotation; ISO sequence orthology; ISS sequence or structural similarity

Genes annotated directly (4):
- Ryr1 (ryanodine receptor 1, skeletal muscle): located in, ISS; ISO
- Rtn2 (reticulon 2 (Z-band associated protein)): located in, IDA (part of skeletal musculature) PMID:19720795
- Casq2 (calsequestrin 2): is active in, IBA
- Casq1 (calsequestrin 1): is active in, IBA | located in, ISO; IEA
